Influenza A virus (A/Memphis/10/1996(H1N1)): curated Gene Ontology annotations
Source: UniProt-GOA
Evidence codes: EXP inferred from experiment; ISS sequence or structural similarity

symbiont-mediated degradation of host mRNA (biological process, GO:0039595)
- PA (Polymerase acidic protein): involved in, EXP PMID:27226377

symbiont-mediated suppression of host cytoplasmic pattern recognition receptor signaling pathway via inhibition of MAVS activity (biological process, GO:0039545)
- PB1 (Protein PB1-F2): involved in, ISS

host cell cytoplasm (cellular component, GO:0030430)
- PA: located in, ISS

host cell nucleus (cellular component, GO:0042025)
- PA: located in, ISS
